Organism: Rattus norvegicus
Source: Rat Genome Database disease ontology annotations
Evidence codes: ISO sequence orthology

Genes annotated directly (1):
- Cdh11 (cadherin 11): ISO from OMIM; ISO from ClinVar PMID:25741868

Disease: Elsahy-Waters syndrome
A syndrome that is characterized by brachycephaly, facial asymmetry, marked hypertelorism, proptosis, blepharochalasis, midface hypoplasia, broad nose with concave nasal ridge, and prognathism; radicular dentin dysplasia with consequent obliterated pulp chambers, apical translucent cysts, recurrent infections, and early loss of teeth; vertebral fusions, particularly at C2-C3; and moderate mental retardation.
Identifier: DOID:0080631
Synonyms: Brachioskeletogenital Syndrome; branchioskeletogenital syndrome; BSG syndrome; ESWS; hypospadias, hypertelorism, upper lid coloboma, and mixed-type hearing loss
Parent terms: is a bone development disease; is a syndrome
